Structure: photoreceptor cell R7
Species: Drosophila melanogaster
Database: Alliance of Genome Resources curated wild-type expression
Description: Inner photoreceptor cell of the ommatidium whose rhabdomere is located distally, directly above that of R8 (Wernet and Desplan, 2004). It has a single axon that extends through a single column of the lamina without making synapses (Fischbach and Dittrich, 1989). This axon crosses the first optic chiasm and extends through a single column of the medulla where it makes pre-synaptic contacts, mainly in medulla layers M1 and M5 (Takemura et al., 2008), before terminating in M6 (Gao et al., 2008; Sancer et al., 2019). It forms reciprocal inhibitory histaminergic synapses with the R8 photoreceptor of the same optic column (Schnaitmann et al., 2018), with a large proportion in the first optic chiasm (Kind et al., 2021).
Identifier: FBbt:00004225
Synonyms: lamina receptor cell R7; R7
Parent terms: is a inner photoreceptor cell
Child terms with annotated genes: rhabdomere R7 (2); dorsal margin photoreceptor cell R7 (3); photoreceptor cell R7 stalk (1); photoreceptor cell R7 of yellow ommatidium (5); photoreceptor cell R7 of pale ommatidium (1)

Genes expressed here (39):
- sina (seven in absentia): (third instar larval stage, immunohistochemistry) PMID:2146028
- mspo (M-spondin): (adult stage, in situ reporter) PMID:10781948
- gogo (golden goal): (pupal stage P6, immunohistochemistry) PMID:18341990; (third instar larval stage, RNA in situ) PMID:18341990
- cdi (center divider): (prepupal stage, immunohistochemistry) PMID:17118962; (third instar larval stage, immunohistochemistry) PMID:17118962
- Rh4 (Rhodopsin 4): (pharate adult stage P15(i), immunohistochemistry) PMID:24503853; (pharate adult stage P12, immunohistochemistry) PMID:24503853; 25 more
- mbl (muscleblind): (third instar larval stage, in situ reporter) PMID:30746474
- pros (prospero): (pupal stage, immunohistochemistry) PMID:23183823
- ara (araucan): (adult stage, in situ reporter) PMID:18433293
- boss (bride of sevenless): (third instar larval stage, immunohistochemistry) PMID:7680109
- Bgb (Big brother): (third instar larval stage, immunohistochemistry) PMID:11526071
- ss (spineless): (pharate adult stage P11, immunohistochemistry) PMID:24503853; (pharate adult stage P11(i), immunohistochemistry) PMID:24503853; 16 more
- spg (sponge): (wandering third instar larval stage, immunohistochemistry) PMID:23747680
- cry (cryptochrome): (adult stage, immunohistochemistry) PMID:18399544
- PlexA (Plexin A): (third instar larval stage, immunohistochemistry) PMID:20826677
- sev (sevenless): (wandering third instar larval stage, in situ reporter) PMID:20957186; (third instar larval stage, in situ reporter) PMID:31175213; 7 more
- salm (spalt major): (pharate adult stage P11(i), immunohistochemistry) PMID:15302602; (pupal stage, immunohistochemistry) PMID:15302602; 32 more
- trn (tartan): (third instar larval stage, immunohistochemistry) PMID:18350163; (third instar larval stage, in situ reporter) PMID:18350163
- HisCl1 (Histamine-gated chloride channel subunit 1): (adult stage, in situ reporter) PMID:30651542
- Trl (Trithorax-like): (pupal stage P7, immunohistochemistry) PMID:18033669; (pupal stage P6, immunohistochemistry) PMID:18033669
- dpr11 (defective proboscis extension response 11): (pharate adult stage P8, in situ reporter) PMID:26687361
- waw (waclaw): (adult stage, in situ reporter) PMID:10781948
- Delta (delta): (third instar larval stage, immunohistochemistry) PMID:7619731; (third instar larval stage, RNA in situ) PMID:7619731
- seq (sequoia): (third instar larval stage, immunohistochemistry) PMID:18978776
- dac (dachshund): (larval stage, immunohistochemistry) PMID:7821215
- Ten-m (Tenascin major): (wandering third instar larval stage, immunohistochemistry) PMID:9142491
- run (runt): (third instar larval stage, immunohistochemistry) PMID:15302602; (third instar larval stage, immunohistochemistry) PMID:11526071; 1 more
- Rh3 (Rhodopsin 3): (pharate adult stage P12(i), immunohistochemistry) PMID:24503853; (adult stage, RNA in situ) PMID:18433293; 25 more
- Actbeta (Activin-beta): (adult stage, RNA in situ) PMID:18054857
- sNPF (short neuropeptide F precursor): (adult stage, in situ reporter) PMID:18803813
- sens (senseless): (pharate adult stage P14, immunohistochemistry) PMID:15302602; (pharate adult stage P13, immunohistochemistry) PMID:15302602; 29 more
- CG7985 (uncharacterized protein): (pharate adult stage P8, in situ reporter) PMID:32285519; (third instar larval stage, in situ reporter) PMID:32285519
- klg (klingon): (third instar larval stage, RNA in situ) PMID:9043060
- lz (lozenge): (adult stage, in situ reporter) PMID:12118258; (third instar larval stage, in situ reporter) PMID:27747375
- klu (klumpfuss): (third instar larval stage, immunohistochemistry) PMID:29251595
- Fas2 (Fasciclin 2): (third instar larval stage, immunohistochemistry) PMID:19141676
- so (sine oculis): (third instar larval stage, immunohistochemistry) PMID:7896096; (adult stage, immunohistochemistry) PMID:7896096
- E(spl)mdelta-HLH (Enhancer of split mdelta, helix-loop-helix): (wandering third instar larval stage, in situ reporter) PMID:14507782
- rho (rhomboid): (prepupal stage P4(i), in situ reporter) PMID:1363086; (prepupal stage P4(ii), in situ reporter) PMID:1363086; 11 more
- fz3 (frizzled 3): (late third instar larval stage, in situ reporter) PMID:10498678; (late third instar larval stage, RNA in situ) PMID:10498678

Further genes annotated to more specific terms (4):
crb, dve, hth, Wnt4
